Organism: Homo sapiens
Source: miEAA, NPInter mature

microRNAs (67):
hsa-miR-410-3p, hsa-miR-422a, hsa-miR-26a-1-3p, hsa-miR-501-3p, hsa-miR-655-3p, hsa-miR-4328, hsa-miR-545-3p, hsa-miR-7-2-3p, hsa-miR-1225-3p, hsa-miR-29a-5p, hsa-miR-3120-3p, hsa-miR-1183, hsa-miR-26a-2-3p, hsa-miR-144-3p, hsa-miR-369-3p, hsa-miR-544b, hsa-miR-616-3p, hsa-miR-1185-5p, hsa-miR-223-3p, hsa-miR-3184-5p, hsa-miR-630, hsa-miR-1261, hsa-miR-340-3p, hsa-miR-125a-3p, hsa-miR-33b-3p,
hsa-miR-135b-3p, hsa-miR-5195-3p, hsa-miR-3189-3p, hsa-miR-22-3p, hsa-miR-532-3p, hsa-miR-183-3p, hsa-miR-651-5p, hsa-miR-378c, hsa-miR-4319, hsa-miR-3148, hsa-miR-1229-3p, hsa-miR-511-5p, hsa-miR-423-3p, hsa-miR-374a-3p, hsa-miR-29b-2-5p, hsa-miR-1279, hsa-miR-490-3p, hsa-miR-378a-3p, hsa-miR-33a-3p, hsa-miR-1185-1-3p, hsa-miR-4305, hsa-miR-3134, hsa-miR-125b-1-3p, hsa-miR-1914-3p, hsa-miR-1226-3p,
hsa-miR-549a-3p, hsa-miR-577, hsa-miR-615-3p, hsa-miR-92a-1-5p, hsa-miR-219a-1-3p, hsa-miR-450b-3p, hsa-miR-374b-3p, hsa-miR-212-3p, hsa-miR-486-3p, hsa-miR-1246, hsa-miR-3145-3p, hsa-miR-145-3p, hsa-miR-508-3p, hsa-miR-190b-5p, hsa-miR-32-3p, hsa-miR-3201, hsa-miR-378b

microRNA set: UVRAG
